sitosterolemia
Homo sapiens, DISEASES (Jensen lab), knowledge channel; confidence from 1 to 5

An intestinal disease with autosomal recessive inheritance characterized by unrestricted intestinal absorption of both cholesterol and plant-derived cholesterol-like molecules resulting in xanthomas, arthralgia, premature atherosclerosis, and hemolytic anemia with stomatocytosis and macrothrombocytopenia.

Identifier: DOID:0090019
Synonyms: phytosterolemia; plant sterol storage disease; pseudohomozygous familial hypercholesterolemia; STSL
Parent terms: is a autosomal recessive disease; is a intestinal disease; is a Hypercholesterolemia

Genes annotated directly (2):
- ABCG8 (ATP binding cassette subfamily G member 8): confidence 5, MedlinePlus
- ABCG5 (ATP binding cassette subfamily G member 5): confidence 5, MedlinePlus
